# 18565887-TableA13

Organism: Homo sapiens
Source: Harmonizome dataset GeneSigDB Published Gene Signatures
Set type: PubMedID
Association: gene-PubMedID associations by PubMedID of publication reporting gene signature
Measurement: association by data aggregation

Genes (8):
HOXA10, HOXA9, HOXD3, HOXA3, HOXA5, FAM110C, SKAP2, PROM1

Study: PMID:18565887
Link: http://genesigdb.org/genesigdb/signaturedetail.jsp?signatureId=18565887-TableA13
